cytoophidium
Bos taurus, Gene Ontology annotations

A filamentous, membrane-less subcellular structure composed primarily of polymerized metabolic enzymes, most notably cytidine triphosphate synthase (CTPS). Cytoophidia are evolutionarily conserved structures found across archaea, bacteria, and eukaryotes.

Identifier: GO:0097268
Parent terms: is a supramolecular fiber
Aspect: cellular component
Evidence codes: IBA biological aspect of ancestor; IEA electronic annotation

Genes annotated directly (2):
- CTPS2 (CTP synthase 2): is active in, IBA
- CTPS1 (CTP synthase 1): located in, IEA
